# Messenger RNA splicing: major pathway

Organism: Homo sapiens
Source: Enrichr library BioPlanet 2019
Set type: genes taking part in a curated pathway
Resource: https://tripod.nih.gov/bioplanet/

Genes (68):
- ALYREF (Aly/REF export factor)
- CCAR1 (cell division cycle and apoptosis regulator 1)
- CD2BP2 (CD2 cytoplasmic tail binding protein 2)
- CDC40 (cell division cycle 40)
- CLP1 (cleavage factor polyribonucleotide kinase subunit 1)
- CPSF1 (cleavage and polyadenylation specific factor 1)
- CPSF2 (cleavage and polyadenylation specific factor 2)
- CPSF3 (cleavage and polyadenylation specific factor 3)
- CPSF7 (cleavage and polyadenylation specific factor 7)
- CSTF1 (cleavage stimulation factor subunit 1)
- CSTF2 (cleavage stimulation factor subunit 2)
- CSTF3 (cleavage stimulation factor subunit 3)
- DHX38 (DEAH-box helicase 38)
- DHX9 (DExH-box helicase 9)
- DNAJC8 (DnaJ heat shock protein family (Hsp40) member C8)
- FUS (FUS DNA/RNA binding protein)
- HNRNPA0 (heterogeneous nuclear ribonucleoprotein A0)
- HNRNPA1 (heterogeneous nuclear ribonucleoprotein A1)
- HNRNPA2B1 (heterogeneous nuclear ribonucleoprotein A2/B1)
- HNRNPA3 (heterogeneous nuclear ribonucleoprotein A3)
- HNRNPC (heterogeneous nuclear ribonucleoprotein C)
- HNRNPD (heterogeneous nuclear ribonucleoprotein D)
- HNRNPF (heterogeneous nuclear ribonucleoprotein F)
- HNRNPH1 (heterogeneous nuclear ribonucleoprotein H1)
- HNRNPH2 (heterogeneous nuclear ribonucleoprotein H2)
- HNRNPK (heterogeneous nuclear ribonucleoprotein K)
- HNRNPL (heterogeneous nuclear ribonucleoprotein L)
- HNRNPM (heterogeneous nuclear ribonucleoprotein M)
- HNRNPR (heterogeneous nuclear ribonucleoprotein R)
- HNRNPU (heterogeneous nuclear ribonucleoprotein U)
- HNRNPUL1 (heterogeneous nuclear ribonucleoprotein U like 1)
- MAGOH (mago homolog, exon junction complex subunit)
- NUDT21 (nudix hydrolase 21)
- PABPN1 (poly(A) binding protein nuclear 1)
- PAPOLA (poly(A) polymerase alpha)
- PCBP1 (poly(rC) binding protein 1)
- PCBP2 (poly(rC) binding protein 2)
- PCF11 (PCF11 cleavage and polyadenylation factor subunit)
- PHF5A (PHD finger protein 5A)
- PRPF4 (pre-mRNA splicing tri-snRNP complex factor PRPF4)
- PTBP1 (polypyrimidine tract binding protein 1)
- RBM5 (RNA binding motif protein 5)
- RBM8A (RNA binding motif protein 8A)
- RBMX (RNA binding motif protein X-linked)
- RNPS1 (RNA binding protein with serine rich domain 1)
- SF3B5 (splicing factor 3b subunit 5)
- SF3B6 (splicing factor 3b subunit 6)
- SMC1A (structural maintenance of chromosomes 1A)
- SNRNP70 (small nuclear ribonucleoprotein U1 subunit 70)
- SNRPA (small nuclear ribonucleoprotein polypeptide A)
- SNRPA1 (small nuclear ribonucleoprotein polypeptide A')
- SNRPB2 (small nuclear ribonucleoprotein polypeptide B2)
- SNU13 (small nuclear ribonucleoprotein 13)
- SRRM1 (serine and arginine repetitive matrix 1)
- SRSF1 (serine and arginine rich splicing factor 1)
- SRSF11 (serine and arginine rich splicing factor 11)
- SRSF2 (serine and arginine rich splicing factor 2)
- SRSF3 (serine and arginine rich splicing factor 3)
- SRSF4 (serine and arginine rich splicing factor 4)
- SRSF5 (serine and arginine rich splicing factor 5)
- SRSF6 (serine and arginine rich splicing factor 6)
- SRSF7 (serine and arginine rich splicing factor 7)
- SRSF9 (serine and arginine rich splicing factor 9)
- SUGP1 (SURP and G-patch domain containing 1)
- U2AF1 (U2 small nuclear RNA auxiliary factor 1)
- U2AF2 (U2 small nuclear RNA auxiliary factor 2)
- UPF3B (UPF3B regulator of nonsense mediated mRNA decay)
- YBX1 (Y-box binding protein 1)
